GO term: negative regulation of microglial cell mediated cytotoxicity
Species: Mus musculus
Database: Gene Ontology annotations
Description: Any process that stops, prevents or reduces the frequency, rate or extent of microglial cell mediated cytotoxicity.
Identifier: GO:1904150
Synonyms: down regulation of microglial cell mediated cytotoxicity; down-regulation of microglial cell mediated cytotoxicity; downregulation of microglial cell mediated cytotoxicity
Parent terms: is a negative regulation of leukocyte mediated cytotoxicity; is a negative regulation of myeloid leukocyte mediated immunity; is a regulation of microglial cell mediated cytotoxicity
Regulates: negatively regulates microglial cell mediated cytotoxicity
Aspect: biological process
Evidence codes: IMP mutant phenotype

Genes annotated directly (1):
- Cx3cr1 (C-X3-C motif chemokine receptor 1): involved in, IMP PMID:16732273
